Psychoticism
Homo sapiens, DisGeNET, all sources

UMLS: C0687131
Class: Mental or Behavioral Dysfunction

Score below 0.1, mostly text-mined (11):
KRT7 TAL1 SCLY MTA2 AGER ESR1 FMR1 IL10 MFGE8 MOK SLC22A2
